# HL-60

Organism: Homo sapiens
Source: Harmonizome dataset COSMIC Cell Line Gene CNV Profiles
Set type: cell line
Association: gene-cell line associations by copy number variation of gene across cell lines
Measurement: copy number variation by microarray

Human acute myeloid leukemia established from the peripheral blood of a 35-year-old woman with acute myeloid leukemia (AML FAB M2) in 1976. (BRENDA Tissue and Enzyme Source Ontology, BTO_0000738)

High copy number (4):
NSMCE2, TRIB1, LINC00861, CCAT1

Low copy number (5):
- FXR2 (FMR1 autosomal homolog 2)
- SAT2 (spermidine/spermine N1-acetyltransferase family member 2)
- SHBG (sex hormone binding globulin)
- ATP1B2 (ATPase Na+/K+ transporting subunit beta 2)
- TP53 (tumor protein p53)
